COMMD7 (Homo sapiens): relations recorded in curated interaction databases

COMMD7 interacts with CCDC22 (IntAct/BioGRID) [PMID 23563313, 26496610, 28514442, 33961781, 35271311, 37172566]; CCDC93 (IntAct/BioGRID) [PMID 25355947, 26496610, 35271311, 37172566]; CHRM3 (IntAct/BioGRID) [PMID 28298427]; CHUK (BioGRID) [PMID 26060140]; CNKSR3 (BioGRID) [PMID 33961781]; COMMD1 (IntAct/BioGRID/HPRD) [PMID 15799966, 26060140, 26344197, 28514442, 33961781, 35271311 and 1 more]; COMMD10 (IntAct/BioGRID) [PMID 22939629, 28514442, 33961781, 37172566]; COMMD2 (IntAct/BioGRID) [PMID 28514442, 33961781, 35271311, 37172566]; COMMD3 (IntAct/BioGRID) [PMID 26186194, 28514442, 30833792, 33961781, 37172566]; COMMD4 (IntAct/BioGRID) [PMID 26186194, 28514442, 33961781, 35271311, 37172566]; COMMD5 (IntAct/BioGRID) [PMID 33961781, 37172566]; COMMD6 (IntAct/BioGRID) [PMID 26060140, 28514442, 33961781, 35271311, 37172566]; COMMD8 (IntAct/BioGRID) [PMID 22939629, 28514442, 33961781, 37172566]; COMMD9 (IntAct/BioGRID) [PMID 22939629, 37172566]; DENND10 (IntAct/BioGRID) [PMID 28514442, 33961781, 37172566]; FAS (BioGRID) [PMID 34917906]; IKBKB (BioGRID) [PMID 26060140]; IKBKG (BioGRID) [PMID 26060140]; INSYN1 (BioGRID) [PMID 33961781]; NFKB1 (IntAct) [PMID 15799966]; ODAD1 (BioGRID) [PMID 33961781]; OR13G1 (BioGRID) [PMID 33961781]; RELA (IntAct/BioGRID) [PMID 15799966]; STMN2 (BioGRID) [PMID 33961781]; VPS26C (IntAct/BioGRID) [PMID 33961781, 37172566].
COMMD7 interacts with VPS29 (IntAct/BioGRID) [PMID 28514442, 33961781, 35271311, 37172566]; VPS35L (IntAct) [PMID 37172566].
COMMD7 is in a complex with CCDC22 (IntAct/CORUM) [PMID 14681455, 15799966, 25355947, 28544880, 34943955]; CCDC93 (IntAct/CORUM) [PMID 14681455, 15799966, 25355947, 28544880, 34943955]; COMMD1 (IntAct/CORUM) [PMID 14681455, 15799966, 25355947, 28544880, 34943955]; COMMD10 (IntAct/CORUM) [PMID 14681455, 15799966, 25355947, 28544880, 34943955]; COMMD2 (IntAct/CORUM) [PMID 14681455, 15799966, 25355947, 28544880, 34943955]; COMMD3 (IntAct/CORUM) [PMID 14681455, 15799966, 25355947, 28544880, 34943955]; COMMD4 (IntAct/CORUM) [PMID 14681455, 15799966, 25355947, 28544880, 34943955]; COMMD5 (IntAct/CORUM) [PMID 14681455, 15799966, 25355947, 28544880, 34943955]; COMMD6 (IntAct/CORUM) [PMID 14681455, 15799966, 25355947, 28544880, 34943955]; COMMD8 (IntAct/CORUM) [PMID 14681455, 15799966, 25355947, 28544880, 34943955]; COMMD9 (IntAct/CORUM) [PMID 14681455, 15799966, 25355947, 28544880, 34943955]; DENND10 (IntAct) [PMID 14681455, 15799966, 28544880, 34943955]; VPS26C (IntAct) [PMID 14681455, 15799966, 28544880, 34943955]; VPS29 (IntAct) [PMID 14681455, 15799966, 28544880, 34943955]; VPS35L (IntAct/CORUM) [PMID 14681455, 15799966, 25355947, 28544880, 34943955]; WASHC1 (CORUM) [PMID 25355947]; WASHC2C (CORUM) [PMID 25355947].